Organism: Candida dubliniensis CD36
Source: Gene Ontology annotations
Aspect: biological process
Evidence codes: IEA electronic annotation

Genes annotated directly (1):
- CD36_64604 (aspartate/glutamate transporter): acts upstream of or within, IEA

GO term: L-tyrosine transmembrane import into vacuole
The directed movement of L-tyrosine into the vacuole across the vacuolar membrane.
Identifier: GO:0090514
Parent terms: is a tyrosine transport; is a amino acid transmembrane import into vacuole; is a L-alpha-amino acid transmembrane transport
